GO term: microglial cell migration
Species: Danio rerio
Database: Gene Ontology annotations
Description: The orderly movement of a microglial cell from one site to another.
Identifier: GO:1904124
Parent terms: is a glial cell migration; is a macrophage migration
Aspect: biological process
Evidence codes: IMP mutant phenotype

Genes annotated directly (1):
- dock8 (dedicator of cytokinesis 8): acts upstream of or within, IMP PMID:35977943
